Pendred's syndrome
Homo sapiens, Enrichr library DisGeNET

Set type: genes associated with a disease
Resource: https://www.disgenet.org

Genes (24):
ALDH7A1, CLPP, DFNB14, DUOX1, DUOX2, FOXI1, GJB2, KCNJ10, MPZL2, NKX2-1, OTOF, PAX8, PTGDS, SLC26A2, SLC26A3, SLC26A4, SLC26A4-AS1, SLC26A5, SLC5A5, TBC1D24, TG, THRB, TPO, TSHR
